psoriatic arthritis
Drosophila melanogaster, Alliance of Genome Resources disease annotations

An arthritis that is characterized by joint inflammation that usually occurs in combination with psoriasis.

Identifier: DOID:9008
Synonyms: arthritic psoriasis; arthritis psoriatica; arthropathic psoriasis; Psoriasis Arthropathica; psoriatic arthropathy
Parent terms: is a autoimmune disease of skin and connective tissue; is a spondyloarthropathy; is a primary immunodeficiency disease; is a arthritis; is a psoriasis
Evidence codes: IEA electronic annotation

Associated genes (3):
- pll (pelle): implicated via orthology, IEA based on IRAK1 (Hsa)
- spo (spook): implicated via orthology, IEA based on CYP1A1 (Hsa)
- spok (spookier): implicated via orthology, IEA based on CYP1A1 (Hsa)
